# hereditary spherocytosis type 4

Organism: Homo sapiens
Source: Alliance of Genome Resources disease annotations
Evidence codes: IAGP association of genotype and phenotype; IEA electronic annotation

A hereditary spherocytosis that has material basis in an autosomal dominant mutation of the SLC4A1 gene on chromosome 17q21.31.

Associated genes (1):
- SLC4A1 (solute carrier family 4 member 1 (Diego blood group)): implicated via orthology, IEA based on Slc4a1 (Mmu) | implicated, IAGP

Identifier: DOID:0110919
Synonyms: hereditary spherocytosis 4; HS4; SPH4; spherocytosis type 4
Parent terms: is a autosomal dominant disease; is a hereditary spherocytosis
